Relations of Homo sapiens CEP68 in curated interaction databases, through Pathway Commons

CEP68 interacts with BTRC (IntAct/DIP/BioGRID) [PMID 25503564]; CDK5RAP2 (IntAct/DIP/BioGRID) [PMID 25503564, 35709258]; CEP63 (IntAct) [PMID 35709258]; COG2 (IntAct/BioGRID) [PMID 32296183]; CTBP1 (IntAct/BioGRID) [PMID 24722188, 25416956]; CTBP2 (IntAct/BioGRID) [PMID 32296183]; CUL1 (IntAct/DIP) [PMID 25503564]; FBXW11 (IntAct/DIP) [PMID 25503564]; HGS (IntAct/BioGRID) [PMID 32296183]; LPXN (IntAct/BioGRID) [PMID 28514442, 33961781]; MCM7 (BioGRID) [PMID 28578000]; PCNT (IntAct/DIP/BioGRID) [PMID 25503564]; PLK1 (IntAct/DIP) [PMID 25503564]; POC5 (IntAct) [PMID 35709258]; PRKAB1 (BioGRID) [PMID 31900314]; PRKAR2B (IntAct/BioGRID) [PMID 26496610]; SKP1 (IntAct/DIP) [PMID 25503564]; TRAF3IP3 (IntAct/BioGRID) [PMID 32296183]; TRIM54 (IntAct/BioGRID) [PMID 31391242]; TSNAX (IntAct/BioGRID) [PMID 32296183]; USHBP1 (IntAct/BioGRID) [PMID 25416956, 32296183]; USO1 (BioGRID) [PMID 22792062]; VHL (BioGRID) [PMID 28089774, 28578000]; VIRMA (BioGRID) [PMID 29507755].